liver fibrosis
Mus musculus (genes given as human orthologs), Harmonizome dataset MPO Gene-Phenotype Associations

Link: http://www.informatics.jax.org/searches/Phat.cgi?id=MP:0003333
Set type: phenotype
Association: gene-phenotype associations from phenotyping studies of knockout mice
Measurement: association by various assays depending on phenotype

Genes (35):
HMOX1, RPGRIP1L, PLAUR, MIR122, IL5, IFT88, RELB, PKD2, GLMP, NCOA5, LDLR, XYLT2, ALMS1, RELA, LTBP1, MKS1, ENTPD1, TNIP1, BCS1L, PKHD1, SIRT3, CYS1, SERPINE1, TET2, F5,
CBS, ABCB4, HABP2, RASSF2, MC4R, AHR, PLAU, PROC, NOS2, PLG
